Organism: Drosophila melanogaster
Source: FlyBase phenotype annotations (phenotypic class, or the anatomical structure affected)

Genes whose perturbation gives this phenotype (22):
- Prosbeta2 (Proteasome beta2 subunit): Prosβ2<1> (ectopic) PMID:10500185
- sina (seven in absentia): sina<unspecified> (embryonic stage) PMID:11526076
- Prosbeta6 (Proteasome beta6 subunit): Prosβ6<1> (ectopic) PMID:10500185
- sens (senseless): sens<E2> (somatic clone) PMID:16554363
- tws (twins): tws<55> PMID:8050365; tws<59> PMID:8050365
- phyl (phyllopod): phyl<2245> (embryonic stage) PMID:11526076
- numb (numb): numb<S52F.hs.Tag:MYC> (heat sensitive) PMID:16139215; numb<hs.9.Tag:MYC> (heat sensitive) PMID:16139215; numb<1> PMID:2752427; 3 more
- sv (shaven): sv<6> PMID:21644243
- H (Hairless): H<21> (ectopic) PMID:10842054
- N (Notch): N<l1N-ts1> PMID:11262238
- msi (musashi): msi<1> PMID:8043282
- dx (deltex): dx<hs.PB> (ectopic) PMID:10842054
- bora (aurora borealis): bora<unspecified> (somatic clone) PMID:16890155
- mam (mastermind): mam<2> (somatic clone) PMID:10842054
- spdo (sanpodo): spdo<G104> PMID:9550717; spdo<K433> PMID:9550717; spdo<K433> PMID:8060613; 1 more
- Dark (Death-associated APAF1-related killer): Dark<k11502> (increased number) PMID:16222340
- ttk (tramtrack): ttk<B330> PMID:8060613; ttk<E389> PMID:8060613; ttk<osn> (embryonic stage) PMID:7748559; 1 more
- neur (neuralized): neur<11> (somatic clone) PMID:12852858
- aurA (aurora A): aurA<37> PMID:11967150
- l(2)gl (lethal (2) giant larvae): l(2)gl<4> (somatic clone) PMID:12725738; l(2)gl<unspecified> (somatic clone) PMID:12725738; l(2)gl<4w3> (somatic clone) PMID:12725738
- Sec15 (Secretory 15): Sec15<3> (somatic clone) PMID:16137928
- Cse1 (Chromosome segregation 1): Cse1<ts28> PMID:11944946; Cse1<EMS39> PMID:11944946; Cse1<EMS25> PMID:11944946

Phenotype: thecogen cell
The eo accessory cell that makes the thecogen dendritic cap - a cuticle-like matrix around the tip of the eo-dendrite and which encloses the soma of the eo-neuron.
Identifier: FBbt:00005173
Synonyms: external sensory organ sheath cell; neurilemma cell
Parent terms: is a eo sensory organ accessory cell
